# Ccnd2

Organism: Rattus norvegicus
Source: miEAA, miRTarBase mature

microRNAs (3):
- rno-miR-16-5p
- rno-miR-29a-3p
- rno-miR-98-5p
